Curated Gene Ontology annotations of one organism
Evidence codes: ISS sequence or structural similarity

plasma membrane (cellular component, GO:0005886)
- RHO (Rhodopsin): located in, ISS

Organism: Procambarus seminolae
